Organism: Homo sapiens
Source: miEAA, NPInter precursor

microRNAs (1):
hsa-mir-98

microRNA set: RP11-253E3.3
